Organism: Danio rerio
Source: Alliance of Genome Resources disease annotations
Evidence codes: IEA electronic annotation

Associated genes (2):
- six6b (SIX homeobox 6b): implicated via orthology, IEA based on SIX6 (Hsa)
- six6a (SIX homeobox 6a): implicated via orthology, IEA based on SIX6 (Hsa)

Disease: optic disc anomalies with retinal and/or macular dystrophy
A microphthalmia that has material basis in homozygous mutation in the SIX6 gene on chromosome 14q23.
Identifier: DOID:0080635
Synonyms: COLOBOMATOUS OPTIC DISC-MACULAR ATROPHY-CHORIORETINOPATHY SYNDROME; ODRMD; SIX6-RELATED CONDITION
Parent terms: is a autosomal recessive disease; is a microphthalmia
